Organism: Homo sapiens
Source: miEAA, GO Annotations indirect mature

microRNAs (32):
- hsa-let-7a-2-3p
- hsa-let-7c-3p
- hsa-let-7g-3p
- hsa-miR-103a-3p
- hsa-miR-103b
- hsa-miR-107
- hsa-miR-1206
- hsa-miR-15a-5p
- hsa-miR-15b-5p
- hsa-miR-16-5p
- hsa-miR-1910-3p
- hsa-miR-195-5p
- hsa-miR-3714
- hsa-miR-376a-3p
- hsa-miR-376b-3p
- hsa-miR-424-5p
- hsa-miR-4310
- hsa-miR-4524a-5p
- hsa-miR-4524b-5p
- hsa-miR-4662a-5p
- hsa-miR-4716-5p
- hsa-miR-493-5p
- hsa-miR-497-5p
- hsa-miR-503-5p
- hsa-miR-513b-5p
- hsa-miR-548an
- hsa-miR-615-3p
- hsa-miR-646
- hsa-miR-6511a-5p
- hsa-miR-6838-5p
- hsa-miR-6853-3p
- hsa-miR-7157-5p

microRNA set: acyl binding (GO:0000035)
